cataract 18
Rattus norvegicus, Rat Genome Database disease ontology annotations

A cataract that has material basis in homozygous mutation in the FYCO1 gene on chromosome 3p21.3.

Identifier: DOID:0110238
Synonyms: autosomal recessive congenital cataract 2; cataract 18 autosomal recessive; CATC2; CTRCT18; FYCO1-RELATED CONDITION
Parent terms: is a autosomal recessive disease; is a cataract
Evidence codes: ISO sequence orthology

Genes annotated directly (1):
- Fyco1 (FYVE and coiled-coil domain autophagy adaptor 1): ISO from CTD; ISO from OMIM; ISO from ClinVar PMID:16199547
